# G1/S transition of mitotic cell cycle

Organism: Homo sapiens
Source: Gene Ontology annotations
Aspect: biological process
Evidence codes: IBA biological aspect of ancestor; IDA direct assay; IEA electronic annotation; IEP expression pattern; IMP mutant phenotype; ISS sequence or structural similarity; NAS non-traceable author statement; TAS traceable author statement

The mitotic cell cycle transition by which a cell in G1 commits to S phase. The process begins with the build up of G1 cyclin-dependent kinase (G1 CDK), resulting in the activation of transcription of G1 cyclins. The process ends with the positive feedback of the G1 cyclins on the G1 CDK which commits the cell to S phase, in which DNA replication is initiated.

Genes annotated directly (51):
- HINFP (histone H4 transcription factor): involved in, IMP PMID:14585971
- CDC25A (cell division cycle 25A): involved in, TAS
- CDK4 (cyclin dependent kinase 4): involved in, IDA PMID:19237565; IMP PMID:7603984; NAS PMID:7603984; IEA
- CACUL1 (CDK2 associated cullin domain 1): involved in, IMP PMID:19829063; IBA
- PHF8 (PHD finger protein 8): involved in, IMP PMID:20622854
- CCND2 (cyclin D2): involved in, IDA PMID:18827403; TAS PMID:33854239; NAS PMID:7603984; IBA; 1 more
- CDKN1B (cyclin dependent kinase inhibitor 1B): involved in, TAS; IEA
- CDC34 (cell division cycle 34, ubiquitin conjugating enzyme): involved in, NAS PMID:8248134
- CCND1 (cyclin D1): involved in, TAS PMID:18483258; IDA PMID:19412162; IDA PMID:33854232; IDA PMID:33854235; 5 more
- SKP2 (S-phase kinase associated protein 2): involved in, NAS PMID:11961546; TAS PMID:7553852; IEA
- RPS6KB1 (ribosomal protein S6 kinase B1): involved in, IMP PMID:14673156
- RCC1 (regulator of chromosome condensation 1): involved in, IMP PMID:3678831
- BCAT1 (branched chain amino acid transaminase 1): involved in, TAS PMID:8692959
- SKP1 (S-phase kinase associated protein 1): involved in, NAS PMID:11961546
- EIF4EBP1 (eukaryotic translation initiation factor 4E binding protein 1): involved in, IMP PMID:14673156
- PLK2 (polo like kinase 2): involved in, IMP PMID:15242618; IBA; IEA
- KHDRBS1 (KH RNA binding domain containing, signal transduction associated 1): involved in, TAS PMID:9013542
- PIAS1 (protein inhibitor of activated STAT 1): involved in, IEA
- CDK3 (cyclin dependent kinase 3): involved in, TAS PMID:8846921
- CCNE2 (cyclin E2): involved in, NAS PMID:9840943; IBA
- CUL4B (cullin 4B): involved in, NAS PMID:8681378
- RBX1 (ring-box 1): involved in, NAS PMID:11961546
- USP37 (ubiquitin specific peptidase 37): involved in, IDA PMID:21596315; IBA
- GSPT1 (G1 to S phase transition 1): involved in, TAS PMID:2511002
- POLE (DNA polymerase epsilon, catalytic subunit): involved in, IMP PMID:16762037
- ZNF324 (zinc finger protein 324): acts upstream of or within positive effect, IEP PMID:11779640
- MNAT1 (MNAT1 component of CDK activating kinase): involved in, IEA
- CDKN1A (cyclin dependent kinase inhibitor 1A): involved in, TAS
- CDC7 (cell division cycle 7): involved in, TAS PMID:9405610
- SPDYA (speedy/RINGO cell cycle regulator family member A): involved in, IDA PMID:11980914; IBA
- CDK2 (cyclin dependent kinase 2): involved in, NAS PMID:15838514; NAS PMID:9840943
- CUL1 (cullin 1): involved in, NAS PMID:11961546; TAS PMID:8681378; IEA
- EIF4E (eukaryotic translation initiation factor 4E): involved in, IMP PMID:14673156
- E2F3 (E2F transcription factor 3): involved in, IDA PMID:17062573
- MYC (MYC proto-oncogene, bHLH transcription factor): involved in, IDA PMID:25438055
- CDK1 (cyclin dependent kinase 1): involved in, IDA (occurs in aortic smooth muscle cell) PMID:11687586; NAS PMID:1312467
- ACVR1B (activin A receptor type 1B): involved in, IDA PMID:11117535
- CUL2 (cullin 2): involved in, TAS PMID:8681378; IEA
- CCNA2 (cyclin A2): involved in, NAS PMID:1312467; IBA
- TRIM71 (tripartite motif containing 71): involved in, ISS; IEA
- CUL4A (cullin 4A): involved in, TAS PMID:8681378
- DBF4 (DBF4-CDC7 kinase regulatory subunit): involved in, TAS PMID:10373557
- CDK6 (cyclin dependent kinase 6): involved in, TAS PMID:16294322; NAS PMID:8114739; IEA
- CDKN3 (cyclin dependent kinase inhibitor 3): involved in, TAS PMID:8127873
- CAMK2A (calcium/calmodulin dependent protein kinase II alpha): involved in, ISS
- CUL5 (cullin 5): involved in, TAS PMID:8681378
- PLK3 (polo like kinase 3): involved in, IMP PMID:17264206; IEA
- LATS2 (large tumor suppressor kinase 2): involved in, IDA PMID:12853976; IBA; IEA
- CCNE1 (cyclin E1): involved in, NAS PMID:15838514; IMP (occurs in mesenchymal stem cell; occurs in decidua) PMID:23083510; IMP PMID:25732226; NAS PMID:8207080; 1 more
- CCND3 (cyclin D3): involved in, TAS PMID:33854239; NAS PMID:7603984; NAS PMID:8114739; IBA
- PIM2 (Pim-2 proto-oncogene, serine/threonine kinase): involved in, IDA PMID:20307683

Genes annotated directly: involved in, IBA (19):
CCNA1, CCNB1, CCNB2, CCNB3, CCNF, CCNG1, CCNG2, CCNI, CCNI2, CCNJ, CCNJL, CCNO, CCNP, FBXO43, GPR132, LATS1, PPP6C, USP26, USP29

Complexes and other annotated entities (9):
- Cyclin D1-CDK4 complex: involved in, NAS PMID:7603984
- Cyclin E1-CDK2 complex: involved in, NAS PMID:15838514
- SCF E3 ubiquitin ligase complex, SKP2 variant: involved in, NAS PMID:11961546
- Cyclin A2-CDK1 complex: involved in, NAS PMID:1312467
- Cyclin D3-CDK6 complex: involved in, NAS PMID:8114739
- Cyclin E2-CDK2 complex: involved in, NAS PMID:9840943
- Cyclin D2-CDK4 complex: involved in, NAS PMID:7603984
- Cyclin D3-CDK4 complex: involved in, NAS PMID:7603984
- Cyclin D1-CDK6 complex: involved in, NAS PMID:8114739

Identifier: GO:0000082
Parent terms: is a mitotic cell cycle phase transition; is a cell cycle G1/S phase transition
